POLR1G (Homo sapiens): relations recorded in curated interaction databases

POLR1G interacts with AATF (BioGRID) [PMID 34079125]; ACOT9 (BioGRID) [PMID 34079125]; AFF4 (BioGRID) [PMID 34079125]; AGTPBP1 (BioGRID) [PMID 34079125]; AKR7L (BioGRID) [PMID 33961781]; ALYREF (BioGRID) [PMID 35831314]; ANKRD11 (BioGRID) [PMID 34079125]; ANP32E (BioGRID) [PMID 34079125]; APOBEC3C (BioGRID) [PMID 33961781]; ARF4 (BioGRID) [PMID 34079125]; ARGLU1 (IntAct) [PMID 30698747]; ARID3B (BioGRID) [PMID 34079125]; ARID4B (BioGRID) [PMID 34079125]; ARK2N (BioGRID) [PMID 34079125]; ARRB1 (IntAct/BioGRID) [PMID 17620599]; ATAD5 (BioGRID) [PMID 34079125]; ATF7IP (BioGRID) [PMID 34079125]; ATP2A2 (BioGRID) [PMID 34079125]; ATP5F1C (BioGRID) [PMID 34079125]; AURKB (BioGRID) [PMID 34079125]; BAP1 (BioGRID) [PMID 34079125]; BAZ2B (BioGRID) [PMID 34079125]; BBX (BioGRID) [PMID 34079125]; BCORL1 (BioGRID) [PMID 34079125]; BEND3 (BioGRID) [PMID 34079125].
POLR1G interacts with BICRA (BioGRID) [PMID 34079125]; BLM (BioGRID) [PMID 34079125]; BMS1 (BioGRID) [PMID 34079125]; BOP1 (BioGRID) [PMID 34079125]; BPTF (BioGRID) [PMID 34079125]; BRD2 (BioGRID) [PMID 31753913, 34079125]; BRD3 (BioGRID) [PMID 34079125]; BRD4 (BioGRID) [PMID 32416067]; BRIX1 (BioGRID) [PMID 34079125]; BRPF1 (BioGRID) [PMID 34079125]; BUD13 (BioGRID) [PMID 34079125]; BUD31 (BioGRID) [PMID 34079125]; C9orf78 (BioGRID) [PMID 34079125]; CACTIN (BioGRID) [PMID 34079125]; CAMKV (IntAct/BioGRID) [PMID 32707033]; CBX2 (BioGRID) [PMID 34079125]; CBX5 (BioGRID) [PMID 34079125]; CD3E (BioGRID/HPRD) [PMID 10373416]; CD6 (BioGRID) [PMID 33961781]; CDC73 (BioGRID) [PMID 34079125]; CDCA2 (BioGRID) [PMID 34079125]; CDCA8 (BioGRID) [PMID 34079125]; CDIPT (BioGRID) [PMID 34079125]; CDK11A (BioGRID) [PMID 34079125]; CDK2 (BioGRID) [PMID 34079125].
POLR1G interacts with CEBPZ (BioGRID) [PMID 34079125]; CENPC (BioGRID) [PMID 34079125]; CFDP1 (BioGRID) [PMID 34079125]; CHAF1A (BioGRID) [PMID 34079125]; CHD1 (BioGRID) [PMID 34079125]; CHD2 (BioGRID) [PMID 34079125]; CHD7 (BioGRID) [PMID 34079125]; CHD8 (BioGRID) [PMID 34079125]; CHD9 (BioGRID) [PMID 34079125]; CHEK2 (IntAct/BioGRID) [PMID 34591612]; CHUK (HPRD) [PMID 14743216]; CIC (BioGRID) [PMID 34079125]; CIT (BioGRID) [PMID 31586073]; CIZ1 (BioGRID) [PMID 34079125]; CLSPN (BioGRID) [PMID 34079125]; CLTC (BioGRID) [PMID 34079125]; CMTR1 (BioGRID) [PMID 34079125]; COIL (BioGRID) [PMID 34079125]; CRCP (BioGRID) [PMID 24981860]; CSNK2A1 (IntAct/BioGRID) [PMID 32707033]; CSNK2A2 (IntAct/BioGRID) [PMID 32707033]; CTR9 (BioGRID) [PMID 34079125]; CUL1 (BioGRID/HPRD) [PMID 14743216, 35831314]; CWC27 (BioGRID) [PMID 34079125]; CWF19L2 (BioGRID) [PMID 34079125].
POLR1G interacts with DACH1 (BioGRID) [PMID 34079125]; DDRGK1 (BioGRID) [PMID 32807901]; DDX10 (BioGRID) [PMID 34079125]; DDX18 (BioGRID) [PMID 34079125]; DDX21 (BioGRID) [PMID 34079125]; DDX24 (BioGRID) [PMID 34079125]; DDX27 (BioGRID) [PMID 34079125]; DDX31 (BioGRID) [PMID 34079125]; DDX49 (BioGRID) [PMID 34079125]; DDX50 (BioGRID) [PMID 34079125]; DDX51 (BioGRID) [PMID 34079125]; DDX52 (BioGRID) [PMID 34079125]; DDX54 (BioGRID) [PMID 34079125]; DDX55 (BioGRID) [PMID 34079125]; DDX56 (BioGRID) [PMID 34079125]; DHCR7 (BioGRID) [PMID 34079125]; DHX16 (BioGRID) [PMID 34079125]; DHX33 (BioGRID) [PMID 34079125]; DHX37 (BioGRID) [PMID 34079125]; DHX38 (BioGRID) [PMID 34079125]; DKC1 (BioGRID) [PMID 34079125]; DLD (IntAct/BioGRID) [PMID 29128334]; DNAAF10 (BioGRID) [PMID 24981860]; DNAJC8 (BioGRID) [PMID 34079125]; DNMT3A (BioGRID) [PMID 34079125].
POLR1G interacts with DNTTIP2 (BioGRID) [PMID 34079125]; DOT1L (BioGRID) [PMID 34079125, 35850772]; DPF1 (BioGRID) [PMID 34079125]; E2F4 (BioGRID) [PMID 35253629]; E2F6 (BioGRID) [PMID 34079125]; EBNA1BP2 (BioGRID) [PMID 34079125]; EHMT1 (BioGRID) [PMID 34079125]; EIF1AD (BioGRID) [PMID 33961781]; ELF2 (BioGRID) [PMID 34079125]; ELOA (BioGRID) [PMID 34079125]; EP400 (BioGRID) [PMID 34079125]; ESF1 (BioGRID) [PMID 34079125]; ESR1 (IntAct/BioGRID) [PMID 31527615]; ESR2 (BioGRID) [PMID 29509190]; EXOSC10 (BioGRID) [PMID 34079125]; FAM32A (BioGRID) [PMID 34079125]; FAM50A (BioGRID) [PMID 34079125]; FASTKD5 (BioGRID) [PMID 34079125]; FAXC (BioGRID) [PMID 33961781]; FBXW11 (BioGRID/HPRD) [PMID 14743216, 35831314]; FGFBP1 (BioGRID) [PMID 33961781]; FOXA1 (BioGRID) [PMID 27926873]; FOXO1 (BioGRID) [PMID 36964488]; FTSJ3 (BioGRID) [PMID 34079125]; GABPA (BioGRID) [PMID 34079125].
POLR1G interacts with GATAD2A (BioGRID) [PMID 34079125]; GATAD2B (BioGRID) [PMID 34079125]; GNAI3 (BioGRID) [PMID 34079125]; GNL2 (BioGRID) [PMID 33961781, 34079125]; GNL3 (BioGRID) [PMID 34079125]; GNL3L (BioGRID) [PMID 34079125]; GPATCH4 (BioGRID) [PMID 34079125]; GPN1 (BioGRID) [PMID 33961781]; GPN3 (IntAct/BioGRID) [PMID 26186194, 28514442, 33961781]; GPX4 (BioGRID) [PMID 34079125]; GRWD1 (BioGRID) [PMID 34079125]; GTF2E1 (BioGRID) [PMID 34079125]; GTF2F1 (BioGRID) [PMID 34079125]; GTF2F2 (BioGRID) [PMID 34079125]; GTF2H2 (BioGRID) [PMID 35831314]; GTF2H2C (BioGRID) [PMID 35831314]; GTF2H2C_2 (BioGRID) [PMID 35831314]; GTF3C1 (BioGRID) [PMID 22939629, 34079125]; GTF3C3 (BioGRID) [PMID 34079125]; GTF3C4 (BioGRID) [PMID 34079125]; GTF3C5 (BioGRID) [PMID 34079125]; GTPBP4 (BioGRID) [PMID 34079125]; H2AC11 (BioGRID) [PMID 34079125]; H2AC13 (BioGRID) [PMID 34079125]; H2AC15 (BioGRID) [PMID 34079125].
POLR1G interacts with H2AC16 (BioGRID) [PMID 34079125]; H2AC17 (BioGRID) [PMID 34079125]; H2AZ1 (BioGRID) [PMID 34079125]; H2BC17 (BioGRID) [PMID 34079125]; H3C1 (IntAct/BioGRID) [PMID 29568061]; H3C10 (IntAct/BioGRID) [PMID 29568061]; H3C11 (IntAct/BioGRID) [PMID 29568061]; H3C12 (IntAct/BioGRID) [PMID 29568061]; H3C2 (IntAct/BioGRID) [PMID 29568061]; H3C3 (IntAct/BioGRID) [PMID 29568061]; H3C4 (IntAct/BioGRID) [PMID 29568061]; H3C6 (IntAct/BioGRID) [PMID 29568061]; H3C7 (IntAct/BioGRID) [PMID 29568061]; H3C8 (IntAct/BioGRID) [PMID 29568061]; H4C1 (BioGRID) [PMID 30804502]; H4C11 (BioGRID) [PMID 30804502]; H4C12 (BioGRID) [PMID 30804502]; H4C13 (BioGRID) [PMID 30804502]; H4C14 (BioGRID) [PMID 30804502]; H4C15 (BioGRID) [PMID 30804502]; H4C16 (BioGRID) [PMID 30804502]; H4C2 (BioGRID) [PMID 30804502]; H4C3 (BioGRID) [PMID 30804502]; H4C4 (BioGRID) [PMID 30804502]; H4C5 (BioGRID) [PMID 30804502].
POLR1G interacts with H4C6 (BioGRID) [PMID 30804502]; H4C8 (BioGRID) [PMID 30804502]; H4C9 (BioGRID) [PMID 30804502]; HDAC1 (BioGRID) [PMID 34079125]; HEATR1 (BioGRID) [PMID 34079125]; HELLS (BioGRID) [PMID 34079125]; HMGB1 (BioGRID) [PMID 34079125]; HMGB2 (BioGRID) [PMID 34079125]; HNF4A (BIND) [PMID 14988562]; ICE1 (BioGRID) [PMID 34079125]; IK (BioGRID) [PMID 34079125]; IKBKB (BioGRID/HPRD) [PMID 14743216, 35831314]; IKBKG (HPRD) [PMID 14743216]; INCENP (BioGRID) [PMID 34079125]; IPO4 (BioGRID) [PMID 34079125]; IPO5 (BioGRID) [PMID 34079125]; IQGAP2 (BioGRID/HPRD) [PMID 14743216, 35831314]; ISG20L2 (BioGRID) [PMID 34079125]; IWS1 (BioGRID) [PMID 34079125]; JADE3 (BioGRID) [PMID 34079125]; JUN (BioGRID) [PMID 34079125]; KAT7 (BioGRID) [PMID 34079125]; KDM2A (BioGRID) [PMID 34079125]; KDM2B (BioGRID) [PMID 34079125]; KIAA1143 (BioGRID) [PMID 34079125].
POLR1G interacts with KIF20A (BioGRID) [PMID 34079125]; KIF20B (BioGRID) [PMID 34079125]; KIFBP (BioGRID) [PMID 34079125]; KIFC1 (BioGRID) [PMID 34079125]; KMT2A (BioGRID) [PMID 34079125]; KMT2B (BioGRID) [PMID 34079125]; KNOP1 (BioGRID) [PMID 34079125]; KPNA1 (BioGRID) [PMID 33961781, 34079125]; KPNA2 (BioGRID/HPRD) [PMID 14743216, 33961781, 34079125, 35831314]; KPNA3 (BioGRID) [PMID 34079125]; KPNA4 (BioGRID) [PMID 34079125]; KRI1 (BioGRID) [PMID 34079125]; LARP7 (BioGRID) [PMID 34079125]; LAS1L (BioGRID) [PMID 34079125]; LCOR (BioGRID) [PMID 34079125]; LEO1 (BioGRID) [PMID 34079125]; LIG1 (BioGRID) [PMID 34079125]; LIG3 (BioGRID) [PMID 34079125]; LIN28A (IntAct) [PMID 34816099]; LIN54 (BioGRID) [PMID 34079125]; LPAR6 (HPRD) [PMID 14743216]; LRPPRC (BioGRID/HPRD) [PMID 14743216, 35831314]; LYAR (BioGRID) [PMID 34079125]; LZTS2 (IntAct/BioGRID) [PMID 28514442, 33961781]; MAGEB2 (BioGRID) [PMID 33961781].
POLR1G interacts with MBP (HPRD) [PMID 11683387]; MCC (BioGRID/HPRD) [PMID 14743216, 33961781]; MDC1 (DIP) [PMID 25064736]; MDN1 (BioGRID) [PMID 34079125]; MECP2 (BioGRID) [PMID 34079125]; MED21 (BioGRID) [PMID 24981860]; MED4 (BioGRID) [PMID 24981860]; MEN1 (BioGRID) [PMID 35850772]; MFAP1 (BioGRID) [PMID 34079125]; MGA (BioGRID) [PMID 34079125]; MLLT1 (BioGRID) [PMID 34079125]; MORC2 (BioGRID) [PMID 34079125]; MPHOSPH10 (BioGRID) [PMID 34079125]; MPND (BioGRID) [PMID 34079125]; MSH2 (BioGRID) [PMID 34079125]; MTA2 (BioGRID) [PMID 34079125]; MTIF2 (BioGRID/HPRD) [PMID 14743216, 35831314]; MYBBP1A (BioGRID) [PMID 34079125]; MYC (BioGRID) [PMID 29467282, 35013218, 36424410]; MYCN (BioGRID) [PMID 35013218]; MYZAP (BioGRID) [PMID 24981860]; NAA15 (BioGRID) [PMID 35831314]; NAT10 (BioGRID) [PMID 34079125]; NBN (IntAct/DIP/BioGRID) [PMID 21884979, 25064736]; NCAPG2 (BioGRID) [PMID 34079125].
POLR1G interacts with NCBP3 (BioGRID) [PMID 34079125]; NCL (BioGRID) [PMID 23145133, 34079125]; NEPRO (BioGRID) [PMID 34079125]; NFKB1 (BioGRID/HPRD) [PMID 14743216, 35831314]; NFKB2 (BioGRID/HPRD) [PMID 14743216, 35831314]; NFKBIB (IntAct/DIP/BioGRID/HPRD) [PMID 14743216, 35831314]; NIFK (BioGRID) [PMID 34079125]; NIPBL (BioGRID) [PMID 34079125]; NKRF (BioGRID) [PMID 34079125]; NOC2L (BioGRID) [PMID 34079125]; NOC3L (BioGRID) [PMID 34079125]; NOL10 (BioGRID) [PMID 34079125]; NOL11 (BioGRID) [PMID 34079125]; NOL8 (BioGRID) [PMID 34079125]; NOL9 (BioGRID) [PMID 34079125]; NOLC1 (BioGRID) [PMID 34079125]; NOP14 (BioGRID) [PMID 34079125]; NOP2 (BioGRID) [PMID 34079125]; NOP53 (BioGRID) [PMID 34079125]; NOP56 (BioGRID) [PMID 34079125]; NOP58 (BioGRID) [PMID 34079125]; NPM1 (BioGRID) [PMID 34079125]; NR2C2 (BioGRID) [PMID 30463901]; NSD1 (BioGRID) [PMID 34079125]; NSD2 (BioGRID) [PMID 34079125].
POLR1G interacts with NSD3 (BioGRID) [PMID 34079125]; NUMA1 (BioGRID) [PMID 35831314]; NUP188 (BioGRID) [PMID 34079125]; NUP205 (BioGRID) [PMID 34079125]; NUP93 (BioGRID) [PMID 34079125]; NVL (BioGRID) [PMID 34079125]; OBSL1 (BioGRID) [PMID 31343991]; OGT (BioGRID) [PMID 34079125]; PAF1 (BioGRID) [PMID 34079125]; PARN (BioGRID) [PMID 34079125]; PBRM1 (BioGRID) [PMID 34079125]; PCID2 (BioGRID) [PMID 34079125]; PDCD11 (BioGRID) [PMID 34079125]; PDCD2 (HPRD) [PMID 14743216]; PDRG1 (BioGRID) [PMID 24981860]; PDS5A (BioGRID) [PMID 34079125]; PDS5B (BioGRID) [PMID 34079125]; PELP1 (BioGRID) [PMID 34079125]; PES1 (BioGRID) [PMID 34079125]; PFDN2 (BioGRID) [PMID 24981860]; PFDN6 (BioGRID) [PMID 24981860]; PFKP (BioGRID) [PMID 34079125]; PHC3 (BioGRID) [PMID 34079125]; PHF14 (BioGRID) [PMID 34079125]; PHF2 (BioGRID) [PMID 34079125].
POLR1G interacts with PHF3 (BioGRID) [PMID 34079125]; PHF8 (BioGRID) [PMID 34079125]; PHIP (BioGRID) [PMID 34079125]; PIH1D1 (BioGRID) [PMID 24981860]; PINX1 (BioGRID) [PMID 34079125]; PLEKHA4 (BioGRID) [PMID 31091453]; POGZ (BioGRID) [PMID 34079125]; POLR1A (IntAct/DIP/BioGRID) [PMID 15226435, 19214185, 24981860, 25064736, 26496610, 34079125 and 2 more]; POLR1B (IntAct/DIP/BioGRID/HPRD) [PMID 14743216, 19214185, 22939629, 24981860, 25064736, 34079125 and 2 more]; POLR1C (IntAct/BioGRID) [PMID 15226435, 19214185, 24981860, 28514442, 33961781, 35271311]; POLR1D (IntAct/BioGRID/HPRD) [PMID 14743216, 15226435, 19214185, 24981860, 33961781, 35271311]; POLR1E (IntAct/BioGRID/HPRD) [PMID 14743216, 15226435, 19214185, 24981860, 26344197, 34079125 and 2 more]; POLR1F (BioGRID) [PMID 33961781, 34079125]; POLR1H (BioGRID) [PMID 24981860, 33961781]; POLR2A (BioGRID/HPRD) [PMID 11683387, 24981860]; POLR2B (BioGRID) [PMID 24981860]; POLR2C (BioGRID) [PMID 24981860]; POLR2D (BioGRID) [PMID 24981860]; POLR2E (IntAct/BioGRID) [PMID 19214185, 24981860, 28514442, 33961781, 35271311]; POLR2F (IntAct/BioGRID) [PMID 24981860, 26496610, 33961781, 35271311]; POLR2G (BioGRID) [PMID 24981860]; POLR2H (IntAct/BioGRID/HPRD) [PMID 14743216, 19214185, 24981860, 35271311, 35831314]; POLR2I (BioGRID) [PMID 24981860]; POLR2J (BioGRID) [PMID 24981860]; POLR2K (BioGRID) [PMID 24981860, 35271311].
POLR1G interacts with POLR2L (IntAct/BioGRID/HPRD) [PMID 14743216, 19214185, 24981860, 33961781]; POLR2M (BioGRID) [PMID 24981860]; POLR3A (BioGRID) [PMID 24981860]; POLR3B (BioGRID) [PMID 24981860]; POLR3D (BioGRID) [PMID 24981860]; POLR3E (BioGRID) [PMID 24981860]; POLR3H (BioGRID) [PMID 24981860]; POLR3K (BioGRID) [PMID 24981860]; POP4 (BioGRID) [PMID 34079125]; PPAN (BioGRID) [PMID 34079125]; PPIL2 (BioGRID) [PMID 34079125]; PPIL4 (BioGRID) [PMID 34079125]; PPM1G (BioGRID) [PMID 34079125]; PRAF2 (BioGRID) [PMID 34079125]; PRDM2 (BioGRID) [PMID 34079125]; PRNP (BioGRID) [PMID 36543142]; PRPF31 (BioGRID) [PMID 34079125]; PRPF40A (HPRD) [PMID 15231748]; PRPF6 (BioGRID) [PMID 34079125]; PSMC4 (BioGRID) [PMID 34079125]; PSMD7 (BioGRID) [PMID 35831314]; PUM3 (BioGRID) [PMID 34079125]; PWP2 (BioGRID) [PMID 34079125]; RAD21 (BioGRID) [PMID 34079125]; RAD50 (BioGRID) [PMID 34079125].
POLR1G interacts with RAI1 (BioGRID) [PMID 34079125]; RARA (BioGRID) [PMID 34079125]; RASAL2 (HPRD) [PMID 14743216]; RBM19 (BioGRID) [PMID 34079125]; RBM28 (BioGRID) [PMID 34079125]; RBM34 (BioGRID) [PMID 34079125]; RBMX2 (BioGRID) [PMID 34079125]; RC3H1 (BioGRID) [PMID 30209976]; RC3H2 (BioGRID) [PMID 30209976]; REL (BioGRID/HPRD) [PMID 14743216, 35831314]; RELA (BioGRID/HPRD) [PMID 14743216, 35831314]; REXO4 (BioGRID) [PMID 34079125]; RFC1 (BioGRID) [PMID 34079125]; RFC2 (BioGRID) [PMID 34079125]; RFC5 (BioGRID) [PMID 34079125]; RNF113A (BioGRID) [PMID 34079125]; RNF169 (BioGRID) [PMID 34079125]; RNF2 (BioGRID) [PMID 24457600]; RNF8 (BioGRID) [PMID 34079125]; RNGTT (BioGRID) [PMID 34079125]; RPAP2 (BioGRID) [PMID 24981860]; RPAP3 (BioGRID) [PMID 24981860]; RPL15 (BioGRID) [PMID 34079125]; RPL3 (BioGRID) [PMID 34079125]; RPL35A (BioGRID) [PMID 33961781].
POLR1G interacts with RPL4 (BioGRID) [PMID 33961781]; RPL5 (BioGRID) [PMID 34079125]; RPL6 (BioGRID) [PMID 34079125]; RPL7A (BioGRID) [PMID 34079125]; RPN1 (BioGRID) [PMID 34079125]; RPRD1A (BioGRID) [PMID 24981860]; RPRD1B (BioGRID) [PMID 24981860]; RPRD2 (BioGRID) [PMID 24981860]; RPS9 (BioGRID) [PMID 34079125]; RREB1 (BioGRID) [PMID 34079125]; RRN3 (BioGRID) [PMID 33961781]; RRP12 (BioGRID) [PMID 34079125]; RRP15 (BioGRID) [PMID 34079125]; RRP1B (BioGRID) [PMID 34079125]; RRS1 (BioGRID) [PMID 34079125]; RSBN1 (BioGRID) [PMID 34079125]; RSBN1L (BioGRID) [PMID 34079125]; RSF1 (BioGRID) [PMID 34079125]; RSL1D1 (BioGRID) [PMID 34079125]; RSRC2 (BioGRID) [PMID 34079125]; RTF1 (BioGRID) [PMID 34079125]; S100A2 (BioGRID) [PMID 33961781]; SBNO1 (BioGRID) [PMID 34079125]; SCARNA22 (BioGRID) [PMID 22751105]; SCRN1 (IntAct/BioGRID) [PMID 28514442, 33961781].
POLR1G interacts with SDAD1 (BioGRID) [PMID 34079125]; SENP3 (BioGRID) [PMID 34079125]; SFXN1 (BioGRID) [PMID 34079125]; SGO2 (BioGRID) [PMID 34079125]; SKAP1 (BioGRID) [PMID 26186194, 33961781]; SKP1 (BioGRID/HPRD) [PMID 14743216, 35831314]; SLC25A13 (BioGRID) [PMID 34079125]; SLC4A1AP (BioGRID) [PMID 34079125]; SLU7 (BioGRID) [PMID 34079125]; SLX9 (BioGRID) [PMID 34079125]; SMARCA1 (BioGRID) [PMID 34079125]; SMARCA4 (BioGRID) [PMID 34079125]; SMARCAD1 (BioGRID) [PMID 34079125]; SMARCC2 (BioGRID) [PMID 34079125]; SMC1A (BioGRID) [PMID 34079125]; SMCHD1 (BioGRID) [PMID 34079125]; SNX21 (IntAct/BioGRID) [PMID 28514442]; SPTBN5 (BioGRID) [PMID 34079125]; SRCAP (BioGRID) [PMID 34079125]; SRFBP1 (BioGRID) [PMID 34079125]; SRRM2 (BioGRID) [PMID 34079125]; SRSF1 (HPRD) [PMID 11683387]; SRSF2 (HPRD) [PMID 11683387]; SSRP1 (IntAct/BioGRID) [PMID 19214185, 34079125]; STAG2 (BioGRID) [PMID 34079125].
POLR1G interacts with STEEP1 (BioGRID) [PMID 34079125]; STRBP (BioGRID) [PMID 34079125]; SULT1A2 (BioGRID) [PMID 34079125]; SUPT16H (IntAct/BioGRID) [PMID 19214185, 34079125]; SUPT5H (BioGRID) [PMID 34079125]; SUPT6H (BioGRID) [PMID 34079125]; SURF4 (BioGRID) [PMID 34079125]; SURF6 (BioGRID) [PMID 34079125]; TADA3 (BioGRID) [PMID 34079125]; TAF1 (BioGRID) [PMID 34079125]; TAF1A (HPRD) [PMID 15226435]; TAF1C (BioGRID) [PMID 15226435]; TAF2 (BioGRID) [PMID 34079125]; TAF3 (BioGRID) [PMID 34079125]; TAF9B (BioGRID) [PMID 34079125]; TBL3 (BioGRID) [PMID 34079125]; TBP (BioGRID) [PMID 15226435]; TCF20 (BioGRID) [PMID 34079125]; TCOF1 (DIP/BioGRID) [PMID 25064736, 34079125]; TENT4B (BioGRID) [PMID 34079125]; TEX10 (BioGRID) [PMID 34079125]; THOC1 (BioGRID) [PMID 34079125]; TKT (BioGRID) [PMID 34079125]; TOLLIP (BioGRID) [PMID 33961781]; TOP1 (BioGRID) [PMID 34079125].
POLR1G interacts with TOP2A (BioGRID) [PMID 34079125]; TOP2B (BioGRID) [PMID 34079125]; TOPBP1 (BioGRID) [PMID 34079125]; TRIP12 (BioGRID) [PMID 34079125]; TRIP13 (BioGRID) [PMID 34079125]; TRMT1L (BioGRID) [PMID 34079125]; TRPC4 (BioGRID) [PMID 34079125]; TRRAP (BioGRID) [PMID 34079125]; TSR1 (BioGRID) [PMID 34079125]; TTF1 (BioGRID) [PMID 34079125]; UBN2 (BioGRID) [PMID 34079125]; UBR4 (BioGRID) [PMID 34079125]; UBTF (BioGRID/HPRD) [PMID 9426281, 34079125]; URB1 (BioGRID) [PMID 34079125]; URB2 (BioGRID) [PMID 34079125]; URI1 (BioGRID) [PMID 24981860]; USP36 (BioGRID) [PMID 34079125]; USP48 (BioGRID) [PMID 34079125]; USP7 (BioGRID) [PMID 34079125]; UTP14A (BioGRID) [PMID 34079125]; UTP18 (BioGRID) [PMID 34079125]; UTP20 (BioGRID) [PMID 34079125]; UTP3 (BioGRID) [PMID 34079125]; UXT (BioGRID) [PMID 24981860]; VPS72 (BioGRID) [PMID 34079125].
POLR1G interacts with WBP11 (BioGRID) [PMID 34079125]; WDHD1 (BioGRID) [PMID 34079125]; WDR3 (BioGRID) [PMID 34079125]; WDR36 (BioGRID) [PMID 34079125]; WDR43 (BioGRID) [PMID 34079125]; WDR70 (BioGRID) [PMID 34079125]; WDR75 (BioGRID) [PMID 34079125]; WIF1 (BioGRID) [PMID 33961781]; WIZ (BioGRID) [PMID 34079125]; XPA (IntAct) [PMID 11058119]; XPC (BioGRID) [PMID 34079125]; XPO1 (BioGRID) [PMID 34079125]; XPO5 (BioGRID) [PMID 34079125]; XPO7 (BioGRID) [PMID 34079125]; XPOT (BioGRID) [PMID 34079125]; XRCC1 (BioGRID) [PMID 34079125]; XRCC6 (BioGRID) [PMID 34079125]; XRN2 (BioGRID) [PMID 34079125]; YY1 (BioGRID) [PMID 34079125]; ZBTB10 (BioGRID) [PMID 34079125]; ZBTB11 (BioGRID) [PMID 34079125]; ZBTB9 (BioGRID) [PMID 34079125]; ZC3H11C (BioGRID) [PMID 34079125]; ZC3H18 (BioGRID) [PMID 29298432]; ZCCHC8 (BioGRID) [PMID 34079125].
POLR1G interacts with ZEB2 (BioGRID) [PMID 34079125]; ZFC3H1 (BioGRID) [PMID 34079125]; ZFP91 (BioGRID) [PMID 34079125]; ZKSCAN4 (BioGRID) [PMID 34079125]; ZMAT2 (BioGRID) [PMID 34079125]; ZMYM3 (BioGRID) [PMID 34079125]; ZMYM4 (BioGRID) [PMID 34079125]; ZMYND8 (BioGRID) [PMID 34079125]; ZNF106 (BioGRID) [PMID 34079125]; ZNF174 (BioGRID) [PMID 34079125]; ZNF24 (BioGRID) [PMID 34079125]; ZNF281 (BioGRID) [PMID 34079125]; ZNF292 (BioGRID) [PMID 34079125]; ZNF362 (BioGRID) [PMID 34079125]; ZNF384 (BioGRID) [PMID 34079125]; ZNF467 (BioGRID) [PMID 33961781]; ZNF512 (BioGRID) [PMID 34079125]; ZNF512B (BioGRID) [PMID 34079125]; ZNF516 (BioGRID) [PMID 34079125]; ZNF592 (BioGRID) [PMID 34079125]; ZNF644 (BioGRID) [PMID 34079125]; ZNF780A (BioGRID) [PMID 34079125]; ZRANB1 (BioGRID) [PMID 35944360]; ZRANB2 (BioGRID) [PMID 34079125]; ZSCAN21 (BioGRID) [PMID 34079125].
POLR1G is affected by zinc(2+) (IntAct) [PMID 14681455, 23150253, 34887565].
POLR1G is in a complex with CHUK (CORUM) [PMID 14743216]; CUL1 (CORUM) [PMID 14743216]; FBXW11 (CORUM) [PMID 14743216]; IKBKB (CORUM) [PMID 14743216]; IKBKG (CORUM) [PMID 14743216]; IQGAP2 (CORUM) [PMID 14743216]; KPNA2 (CORUM) [PMID 14743216]; LRPPRC (CORUM) [PMID 14743216]; MCC (CORUM) [PMID 14743216]; MTIF2 (CORUM) [PMID 14743216]; NFKB1 (CORUM) [PMID 14743216]; NFKB2 (CORUM) [PMID 14743216]; NFKBIB (CORUM) [PMID 14743216]; PDCD2 (CORUM) [PMID 14743216]; POLR1A (IntAct/CORUM) [PMID 14681455, 14743216, 23150253, 34887565]; POLR1B (IntAct/CORUM) [PMID 14681455, 14743216, 23150253, 34887565]; POLR1C (IntAct) [PMID 14681455, 23150253, 34887565]; POLR1D (IntAct/CORUM) [PMID 14681455, 14743216, 23150253, 34887565]; POLR1E (IntAct/CORUM) [PMID 14681455, 14743216, 23150253, 34887565]; POLR1F (IntAct) [PMID 14681455, 23150253, 34887565]; POLR1H (IntAct) [PMID 14681455, 23150253, 34887565]; POLR2E (IntAct) [PMID 14681455, 23150253, 34887565]; POLR2F (IntAct) [PMID 14681455, 23150253, 34887565]; POLR2H (IntAct/CORUM) [PMID 14681455, 14743216, 23150253, 34887565]; POLR2K (IntAct) [PMID 14681455, 23150253, 34887565].
POLR1G is in a complex with POLR2L (IntAct/CORUM) [PMID 14681455, 14743216, 23150253, 34887565]; RASAL2 (CORUM) [PMID 14743216]; REL (CORUM) [PMID 14743216]; RELA (CORUM) [PMID 14743216]; SKP1 (CORUM) [PMID 14743216].